histone glutaryltransferase activity
Sus scrofa, Gene Ontology annotations

Catalysis of the reaction: glutaryl-CoA + histone = CoA + H+ + N6-glutaryl-histone.

Identifier: GO:0106229
Parent terms: is a peptide glutaryltransferase activity; is a histone modifying activity
Aspect: molecular function
Evidence codes: IEA electronic annotation

Genes annotated directly (1):
- KAT2A (lysine acetyltransferase 2A): enables, IEA
